Organism: Homo sapiens
Source: CellMarker 2.0
Tissue: Pancreas
Condition: Pancreatic Ductal Adenocarcinoma

Marker genes (4):
- AMY2A (amylase alpha 2A): experiment (PMID 33627655)
- CELA3A (chymotrypsin like elastase 3A): experiment (PMID 33627655)
- PRSS1 (serine protease 1): experiment (PMID 33627655)
- INS (insulin): experiment (PMID 33627655)

Cell type: Tissue resident macrophage, Pancreas, Pancreatic Ductal Adenocarcinoma
Papers: Sialic acids in pancreatic cancer cells drive tumour-associated macrophage differentiation via the Siglec receptors Siglec-7 and Siglec-9. Nature communications 2021 (PMID 33627655)
